Relations of Homo sapiens KCNV1 in MSigDB transcription factor motif sets, through Pathway Commons

KCNV1 has its expression controlled by NR3C1; SP1.